# disorganized embryonic tissue

Organism: Mus musculus (genes given as human orthologs)
Source: Harmonizome dataset MPO Gene-Phenotype Associations
Set type: phenotype
Association: gene-phenotype associations from phenotyping studies of knockout mice
Measurement: association by various assays depending on phenotype

a lack of the regular arrangement of any embryonic tissues (Mammalian Phenotype Ontology, MP_0003988)

Genes (30):
MESP1, PPRC1, HTT, TFAP2C, SMAD1, WNT3, TJP2, EXT1, UBA3, PTPN11, GINS1, TBXT, HSP90B1, HNF1B, ACVR1, PIK3C3, ESRRB, BRK1, CDC42, BMPR2, FLRT3, PAXIP1, PTPMT1, BRCA1, NBN,
NUSAP1, AXIN1, POFUT2, ARC, PTEN

Link: http://www.informatics.jax.org/searches/Phat.cgi?id=MP:0003988
